Organism: Mus musculus
Source: MSigDB 2026.2.Mm, Mammalian Phenotype Ontology

Members (40):
- Socs3 (suppressor of cytokine signaling 3)
- Kitl (kit ligand)
- Dnm2 (dynamin 2)
- Esr1 (estrogen receptor 1 (alpha))
- Rpl27a (ribosomal protein L27A)
- Mmp9 (matrix metallopeptidase 9)
- Polg (polymerase (DNA directed), gamma)
- Lig1 (ligase I, DNA, ATP-dependent)
- Rcbtb2 (regulator of chromosome condensation (RCC1) and BTB (POZ) domain containing protein 2)
- Cd247 (CD247 antigen)
- Oprm1 (opioid receptor, mu 1)
- Ptpn6 (protein tyrosine phosphatase, non-receptor type 6)
- Jak2 (Janus kinase 2)
- Kras (Kras proto-oncogene, GTPase)
- Prdm11 (PR domain containing 11)
- Tsc22d1 (TSC22 domain family, member 1)
- Fpr2 (formyl peptide receptor 2)
- Nbeal2 (neurobeachin-like 2)
- Ccnd3 (cyclin D3)
- Cxcl12 (C-X-C motif chemokine ligand 12)
- Dkc1 (dyskeratosis congenita 1, dyskerin)
- Dcc (DCC netrin 1 receptor)
- Zfp36l2 (zinc finger protein 36, C3H type-like 2)
- Mir146 (microRNA 146)
- Gpr15 (G protein-coupled receptor 15)
- Mmp2 (matrix metallopeptidase 2)
- Zdhhc9 (zinc finger, DHHC domain containing 9)
- Bid (BH3 interacting domain death agonist)
- Mir338 (microRNA 338)
- Bcr (BCR activator of RhoGEF and GTPase)
- Abl1 (Abl proto-oncogene 1, non-receptor tyrosine kinase)
- Clec12a (C-type lectin domain family 12, member a)
- Nfe2 (nuclear factor, erythroid derived 2)
- Nlrp3 (NLR family, pyrin domain containing 3)
- Mir142hg (Mir142 host gene (non-protein coding))
- Nudt2 (nudix hydrolase 2)
- Inpp5d (inositol polyphosphate-5-phosphatase D)
- Flt3 (FMS-like tyrosine kinase 3)
- Zbtb16 (zinc finger and BTB domain containing 16)
- Azi2 (5-azacytidine induced gene 2)

Gene list: MP_ABNORMAL_BONE_MARROW_CELL_PHYSIOLOGY
any functional anomaly of any of the cells found in the bone marrow
Exact source: MP:0009278
